Organism: Rattus norvegicus
Source: Rat Genome Database disease ontology annotations
Evidence codes: ISO sequence orthology

Genes annotated directly (1):
- Ptprj (protein tyrosine phosphatase, receptor type, J): ISO from ClinVar; ISO from OMIM

Disease: Thrombocytopenia 10
An autosomal recessive disorder characterized by decreased numbers of platelets apparent from birth or early childhood. Caused by compound heterozygous mutation in the PTPRJ gene on chromosome 11p11.
Identifier: DOID:9008451
Synonyms: THC10; Thrombocytopenia, autosomal recessive, 10
Parent terms: is a thrombocytopenia
